microRNA set: BTK
Species: Homo sapiens
Database: miEAA, miRTarBase mature

microRNAs (6):
- hsa-miR-425-5p
- hsa-miR-346
- hsa-miR-1253
- hsa-miR-210-3p
- hsa-miR-4667-3p
- hsa-miR-4269
